small ribosomal subunit
Rattus norvegicus, Gene Ontology annotations

The smaller of the two subunits of a ribosome.

Identifier: GO:0015935
Synonyms: ribosomal small subunit
Parent terms: is a ribosomal subunit
Child terms with annotated genes: organellar small ribosomal subunit (24); cytosolic small ribosomal subunit (107)
Aspect: cellular component
Evidence codes: IBA biological aspect of ancestor; IDA direct assay; IEA electronic annotation; ISO sequence orthology; ISS sequence or structural similarity

Genes annotated directly (10):
- Rps3a (ribosomal protein S3a): part of, IDA PMID:3384085
- Rack1 (receptor for activated C kinase 1): part of, IDA PMID:15340087; IEA; ISO
- Npm1 (nucleophosmin 1): part of, ISO
- Rps4x (ribosomal protein S4, X-linked): part of, ISO
- Rps19 (ribosomal protein S19): part of, IDA PMID:3384085
- Rps24 (ribosomal protein S24): part of, IDA PMID:3384085; ISS
- Rpsa (ribosomal protein SA): part of, IEA; ISO
- Rps23 (ribosomal protein S23): part of, IDA PMID:8037726; IEA
- Rps6 (ribosomal protein S6): part of, ISO
- Rps16 (ribosomal protein S16): part of, ISS

Genes annotated directly: part of, IEA (22):
Dap3, LOC108349436, LOC120097492, LOC120103001, Mrps12, Mrps2, Rps15, Rps2, Rps2-ps17, Rps2-ps42, Rps20, Rps20l1, Rps20l2, Rps20l3, Rps20l4, Rps23-ps11, Rps23l1, Rps3, Rps3l1, Rps5, Rps9, Rps9l1

Genes annotated directly: part of, IBA (5):
Rps18, Rps18l1, Rps18l2, Rps18l3, Rps18l5

Further genes annotated to more specific terms (96):
- Ddx3x (DEAD-box helicase 3, X-linked)
- Dhx29 (DExH-box helicase 29)
- ENSRNOG00000070133
- Fau (FAU ubiquitin like and ribosomal protein S30 fusion)
- Faul1 (FAU ubiquitin like and ribosomal protein S30 fusion like 1)
- Larp4 (La ribonucleoprotein 4)
- LOC100359505 (40S ribosomal protein S21-like)
- LOC100362366 (40S ribosomal protein S17-like)
- LOC100364427 (ribosomal protein S12-like)
- LOC100365839 (40S ribosomal protein S3a-like)
- LOC102548369 (40S ribosomal protein S16-like)
- LOC102548890 (ubiquitin-like protein FUBI-like)
- LOC102550534 (ubiquitin-like protein FUBI-like)
- LOC102553078 (ubiquitin-like protein FUBI-like)
- LOC108353425 (40S ribosomal protein S27-like)
- LOC120093118 (uncharacterized LOC120093118)
- LOC120095010 (40S ribosomal protein S19-like)
- LOC120100003 (40S ribosomal protein S12-like)
- LOC120101650 (40S ribosomal protein S14-like)
- LOC134478821 (small ribosomal subunit protein eS26-like)
- Mrpl16 (mitochondrial ribosomal protein L16)
- Mrpl42 (mitochondrial ribosomal protein L42)
- Mrps10 (mitochondrial ribosomal protein S10)
- Mrps11 (mitochondrial ribosomal protein S11)
- Mrps14 (mitochondrial ribosomal protein S14)
- Mrps15 (mitochondrial ribosomal protein S15)
- Mrps16 (mitochondrial ribosomal protein S16)
- Mrps17 (mitochondrial ribosomal protein S17)
- Mrps18a (mitochondrial ribosomal protein S18A)
- Mrps18b (mitochondrial ribosomal protein S18B)
- Mrps18c (mitochondrial ribosomal protein S18C)
- Mrps21 (mitochondrial ribosomal protein S21)
- Mrps22 (mitochondrial ribosomal protein S22)
- Mrps25 (mitochondrial ribosomal protein S25)
- Mrps26 (mitochondrial ribosomal protein S26)
- Mrps27 (mitochondrial ribosomal protein S27)
- Mrps31 (mitochondrial ribosomal protein S31)
- Mrps34 (mitochondrial ribosomal protein S34)
- Mrps5 (mitochondrial ribosomal protein S5)
- Mrps6 (mitochondrial ribosomal protein S6)
- Mrps7 (mitochondrial ribosomal protein S7)
- Rbs10l2 (ribosomal protein S10 like 2)
- Rps10 (ribosomal protein S10)
- Rps10-ps22 (ribosomal protein S10, pseudogene 22)
- Rps10l2 (ribosomal protein S10-like 2)
- Rps10l6 (ribosomal protein S10 like 6)
- Rps11 (ribosomal protein S11)
- Rps11l1 (ribosomal protein S11 like 1)
- Rps12 (ribosomal protein S12)
- Rps12l1 (ribosomal protein S12 like 1)
- Rps12l10 (ribosomal protein S12 like 10)
- Rps12l12 (ribosomal protein S12-like 12)
- Rps12l2 (ribosomal protein S12-like 2)
- Rps12l4 (ribosomal protein S12-like 4)
- Rps12l5 (ribosomal protein S12 like 5)
- Rps12l7 (ribosomal protein S12-like 7)
- Rps12l8 (ribosomal protein S12 like 8)
- Rps13 (ribosomal protein S13)
- Rps13l1 (ribosomal protein S13 like 1)
- Rps14 (ribosomal protein S14)
- Rps15a (ribosomal protein S15a)
- Rps15al2 (ribosomal protein S15A-like 2)
- Rps15al4 (ribosomal protein S15A-like 4)
- Rps15al7 (ribosomal protein S15a like 7)
- Rps16-ps7 (ribosomal protein S16, pseudogene 7)
- Rps16l1 (ribosomal protein S16 like 1)
- Rps17 (ribosomal protein S17)
- Rps19l3 (ribosomal protein S19-like 3)
- Rps19l4 (ribosomal protein S19 like 4)
- Rps21 (ribosomal protein S21)
- Rps24-ps17 (ribosomal protein S24, pseudogene 17)
- Rps24l3 (ribosomal protein S24 like 3)
- Rps24l7 (ribosomal protein S24 like 7)
- Rps25 (ribosomal protein s25)
- Rps25-ps11 (ribosomal protein S25, pseudogene 11)
- Rps25l2 (ribosomal protein S25 like 2)
- Rps25l3 (ribosomal protein S25 like 3)
- Rps26 (ribosomal protein S26)
- Rps26-ps12 (ribosomal protein S26, pseudogene 12)
- Rps26-ps13 (ribosomal protein S26, pseudogene 13)
- Rps26l4 (ribosomal protein S26 like 4)
- Rps26l6 (ribosomal protein S26 like 6)
- Rps27 (ribosomal protein S27)
- Rps27a (ribosomal protein S27a)
- Rps27l (ribosomal protein S27-like)
- Rps27l3 (ribosomal protein S27 like 3)
- Rps28 (ribosomal protein S28)
- Rps28-ps4 (ribosomal protein S28, pseudogene 4)
- Rps28-ps5 (ribosomal protein S28, pseudogene 5)
- Rps29 (ribosomal protein S29)
- Rps29-ps19 (ribosomal protein S29, pseudogene 19)
- Rps29-ps21 (ribosomal protein S29, pseudogene 21)
- Rps7 (ribosomal protein S7)
- Rps8 (ribosomal protein S8)
- Rps8-ps17 (ribosomal protein S8, pseudogene 17)
- Rps8l1 (ribosomal protein S8 like 1)
